Cell type: Classical macrophage, Serum
Species: Mus musculus
Database: CellMarker 2.0
Cell Ontology: CL:0000235
Papers: The role of classical and alternative macrophages in the immunopathogenesis of herpes simplex virus-induced inflammation in a mouse model. Journal of dermatological science 2013 (PMID 24280370)
Tissue: Serum
Condition: normal

Marker genes (2):
- Interleukin-6: experiment (PMID 24280370)
- IFN-gamma: experiment (PMID 24280370)
